Set: SARCOIDOSIS (NON-LOFGRENS SYNDROME WO EXTRAPULMONARY MANIFESTATIONS)
Species: Homo sapiens
Database: Enrichr library GWAS Catalog 2025
Set type: genes mapped to variants associated with a trait
Resource: https://www.ebi.ac.uk/gwas

Genes (28):
- AGER (advanced glycosylation end-product specific receptor)
- AIF1 (allograft inflammatory factor 1)
- ANXA11 (annexin A11)
- ATF6B (activating transcription factor 6 beta)
- BTNL2 (butyrophilin like 2)
- DYDC2 (DPY30 domain containing 2)
- FKBPL (FKBP prolyl isomerase like)
- GPSM3 (G protein signaling modulator 3)
- HLA-DMB (major histocompatibility complex, class II, DM beta)
- HLA-DPB1 (major histocompatibility complex, class II, DP beta 1)
- HLA-DQA1 (major histocompatibility complex, class II, DQ alpha 1)
- HLA-DQA2 (major histocompatibility complex, class II, DQ alpha 2)
- HLA-DQB1 (major histocompatibility complex, class II, DQ beta 1)
- HLA-DRA (major histocompatibility complex, class II, DR alpha)
- HLA-DRB5 (major histocompatibility complex, class II, DR beta 5)
- LTA (lymphotoxin alpha)
- MICB (MHC class I polypeptide-related sequence B)
- NCR3 (natural cytotoxicity triggering receptor 3)
- NFKBIL1 (NFKB inhibitor like 1)
- NOTCH4 (notch receptor 4)
- PLAC9 (placenta associated 9)
- PRRT1 (proline rich transmembrane protein 1)
- PRXL2A (peroxiredoxin like 2A)
- PSMB9 (proteasome 20S subunit beta 9)
- TAP2 (transporter 2, ATP binding cassette subfamily B member)
- TNXB (tenascin XB)
- TSBP1 (testis expressed basic protein 1)
- TSPAN14 (tetraspanin 14)
